Gene list: carbohydrate metabolic disorder
Species: Homo sapiens
Database: Harmonizome dataset DISEASES Curated Gene-Disease Association Evidence Scores
Description: An inherited metabolic disorder that affect the catabolism and anabolism of carbohydrates. (Human Disease Ontology, DOID_2978)
Set type: disease
Association: gene-disease associations by integrating evidence from manual literature curation
Measurement: association by literature curation

Genes (85):
ABCC8, AGL, AGXT, ALDOA, ALDOB, ALG1, ALG11, ALG12, ALG13, ALG2, ALG3, ALG6, ALG8, ALG9, B3GLCT, B4GALT1, BTD, COG1, COG4, COG5, COG6, COG7, DDOST, DLAT, DOLK,
DPAGT1, DPM1, DPM2, DPM3, ENO3, G6PC1, G6PD, GAA, GALE, GALK1, GALT, GBE1, GCK, GLUD1, GNPTAB, GNPTG, GRHPR, GYG1, GYS2, HADH, HLCS, HNF1A, HNF4A, KCNJ11, LAMP2,
LCT, LDHA, MCM6, MCOLN1, MGAT2, MPDU1, MPI, NGLY1, NUS1, PDHA1, PDHB, PDHX, PDP1, PFKM, PGAM2, PGM1, PHKA1, PHKA2, PHKB, PHKG2, PMM2, PRKAG2, PYGL, PYGM, RFT1,
SLC16A1, SLC35A1, SLC35A2, SLC35C1, SLC37A4, SRD5A3, STT3A, STT3B, TMEM165, UCP2
